Gene list: RC3H2 human tf ARCHS4 coexpression
Species: Homo sapiens
Database: Enrichr library ARCHS4 TFs Coexp
Set type: genes whose expression correlates most with the named gene across public RNA-seq samples
Resource: http://amp.pharm.mssm.edu/archs4

Genes (299):
AC005154.7, ACAP2, ACBD7, ACOT6, ACTR2, ADAM17, AFF4, AHCTF1, AKAP11, AL928654.7, ALOX5AP, AMBRA1, ANKHD1-EIF4EBP3, ANKRD50, APC, ARFGEF1, ARFGEF2, ARHGAP5, ARHGEF12, ARMCX5, ARPP19, ASAP2, ASH1L, ATF1P1, ATG2B,
ATMIN, ATOSA, ATP11B, ATP7A, ATP9A, ATXN1, BIRC6, BLTP1, BMPR2, BPNT2, BRAF, BRF1, BRWD1, BTBD1, BTD, C5orf24, CAMSAP2, CAND1, CANX, CAPRIN1, CBX7, CEP128, CEP170, CH507-9B2.9, CHAMP1,
CHMP2A, CKAP5, CLCN3, CLTC, CNOT1, CREB1, CSNK1D, CTC-479C5.12, CTD-2336H13.1, CTD-2554C21.2, CTD-3214H19.4, DCUN1D2, DDX17, DDX3X, DDX6, DGKI, DHX9, DICER1, DIP2B, DMXL1, DNAJC13, DNAJC14, DPP8, DR1, DRC2,
DST, DTHD1, DYNC1H1, DYRK1A, EEIG2, EIF4G2, ENDOD1, EPS15, ERBIN, EXOC8, FAM13B, FAM168B, FAM199X, FAR1, FAT1, FAT4, FEM1B, FRMD4B, FRMPD1, FRY, FRYL, FXR2, GCC1, GFM2, GLI1,
GNL3LP1, GP5, GSK3B, GTF2IP11, GUCY1A2, HADHB, HAPSTR1, HAX1, HECTD1, HELZ, HERC1, HIVEP1, HIVEP2, HSCB, HUWE1, ICE1, IL10RB, IL6ST, ING4, IPO7, ITGAV, ITPK1, JAK2, KAT6A, KCTD20,
KDM2A, KIAA0232, KIDINS220, KIF5B, KPNA4, KRABD4, KSR1, LARP1, LMTK2, LNPEP, LRBA, LRFN3, MACF1, MAPK8, MED13, MED13L, MGA, MIB1, MTMR6, MTND2P12, MTPN, MYCBP2, MYO5A, NBPF7P, NCKAP1,
NCOA2, NFAT5, NR2C2, NSD1, NSD3, NSUN2, NUDCD2, NUFIP2, NUP160, OLA1P3, OPA1, OSBPL8, P2RY11, PANK3, PCNX1, PDE4D, PDS5A, PIK3C2A, PIK3CA, PIKFYVE, PITPNC1, PKD2L2, PLCG2, PLTP, PNPT1,
POLE4, POLR2B, PPP4R2, PPP4R3A, PRKAR1A, PRKDC, PRPF40A, PRR14L, PSD3, PTCD3, PTCHD4, PTGDR, PTPN11, PURB, QTMAN, RABGAP1, RAD23B, RAET1E, RALGAPB, RANBP2, RAP2A, RBM12, RLIM, RNF169, RNF222,
ROCK2, RP11-365F18.1, RP11-383F6.1, RP11-438E8.2, RP11-47I22.4, RP11-680L20.1, RP11-693N9.2, RP11-788M5.3, RPL32P3, RSBN1L, SACS, SCOCP1, SDF2L1, SECISBP2L, SELENOI, SERGEF, SETX, SFPQ, SLC13A4, SLC25A32, SLC38A1, SLC5A3, SMARCE1, SMARCE1P2, SMG1,
SP1, SP3, SPOPL, SPTAN1, SPTBN1, SREK1, STRN, SYNE2, TANC2, TAOK1, TASOR2, TBC1D14, TBC1D5, TGFBR1, TIPARP, TM9SF3, TNKS2, TNPO1, TOR1A, TRAF3IP3, TRAPPC10, TRAPPC8, TRAV6, TRBV7-3, TRBV7-9,
TRIM2, TRIM6, TRIO, TRIP12, TRRAP, TSPAN32, UBE2F-SCLY, UBE2H, UBE2V2, UBE3C, UBQLN1, UBR5, UBXN7, UGGT1, UHMK1, USP24, USP34, USP47, USP7, USP9Y, VCF1, VCPIP1, VPS13A, VPS13C, VPS13D,
WAPL, WDFY3, WDR26, WNK1, WWP1, XPOT, YWHAG, ZBED6, ZBTB18, ZC3H11A, ZDBF2, ZDHHC20, ZFP91, ZFX, ZKSCAN8, ZMAT3, ZMYM4, ZMYND11, ZNF157, ZNF24, ZNF319, ZNF600, ZNF664, ZNF689
